Phenotype: retinal cell apoptotic process
Species: Danio rerio
Database: ZFIN single-gene phenotypes, by affected structure or process
Description: Any apoptotic process in a retinal cell.
Identifier: GO:1990009
Parent terms: is a apoptotic process
Aspect: biological process

Genes whose perturbation gives this phenotype (1):
- fzd8a (frizzled class receptor 8a): (increased occurrence) fzd8a<sdu7/sdu7> ZDB-PUB-180609-9
